Organism: Arabidopsis thaliana
Source: Gene Ontology annotations
Aspect: molecular function
Evidence codes: EXP inferred from experiment; IEA electronic annotation

Genes annotated directly (1):
- HOT5 (GroES-like zinc-binding dehydrogenase family protein): enables, EXP PMID:12913179; EXP PMID:8944774; IEA

Genes annotated directly: enables, IEA (7):
AT5G24760 AT1G32780 AT1G22440 AT1G64710 AT1G22430 AT4G22110 AT5G42250

GO term: S-(hydroxymethyl)glutathione dehydrogenase (NAD+) activity
Catalysis of the reaction: S-(hydroxymethyl)glutathione + NAD+ = S-formylglutathione + NADH + H+.
Identifier: GO:0106322
Parent terms: is a S-(hydroxymethyl)glutathione dehydrogenase [NAD(P)+] activity
